# Ral protein signal transduction (GO:0032484)

Organism: Mus musculus
Source: miEAA, GO Annotations indirect mature

microRNAs (25):
mmu-miR-15a-5p, mmu-miR-340-5p, mmu-miR-10a-5p, mmu-miR-709, mmu-miR-339-5p, mmu-miR-292a-5p, mmu-miR-298-5p, mmu-miR-5135, mmu-miR-425-5p, mmu-miR-290a-5p, mmu-miR-362-3p, mmu-miR-665-3p, mmu-miR-501-5p, mmu-miR-804, mmu-miR-10b-5p, mmu-miR-34b-5p, mmu-miR-149-5p, mmu-miR-546, mmu-miR-1195, mmu-miR-717, mmu-miR-3097-3p, mmu-miR-329-3p, mmu-miR-324-3p, mmu-miR-3064-3p, mmu-miR-3089-5p
